# acetyl-CoA C-acyltransferase activity

Organism: Bos taurus
Source: Gene Ontology annotations
Aspect: molecular function
Evidence codes: IEA electronic annotation; ISS sequence or structural similarity

Catalysis of the reaction: acyl-CoA + acetyl-CoA = CoA + 3-oxoacyl-CoA.

Genes annotated directly (4):
- ACAA1 (acetyl-CoA acyltransferase 1): enables, IEA
- ACAA2 (acetyl-CoA acyltransferase 2): enables, IEA; ISS
- HADHB (hydroxyacyl-CoA dehydrogenase trifunctional multienzyme complex subunit beta): enables, IEA; ISS
- SCP2 (sterol carrier protein 2): enables, IEA; ISS

Further genes annotated to more specific terms (2):
ACAT1 ACAT2

Identifier: GO:0003988
Synonyms: 2-keto-acyl thiolase activity; 3-ketoacyl coenzyme A thiolase activity; 3-ketoacyl-CoA thiolase activity; 3-ketothiolase activity; acetoacetyl-CoA beta-ketothiolase activity; acetyl-CoA acyltransferase activity
Parent terms: is a acyltransferase activity, transferring groups other than amino-acyl groups
Child terms with annotated genes: acetyl-CoA C-acetyltransferase activity (6)
